Transcription factor: HOXB6 (homeobox B6)
Species: Homo sapiens
Database: ChEA3 tissue library, urinary
Content: genes co-expressed with the factor in samples of this tissue

Co-expressed genes (300):
HOXB5 PAX2 HOXB3 HOXD9 HOXA5 HOXB4 HOXD4 HOXB8 CRTC1 HOXC6 HOXC5 UNCX COL9A2 HOXA3 REC8 HOXD10 AC009336.19 TSPOAP1 HOXC10 AKAP8L PABPN1 ZSCAN1 HOXC4 SIX5 HEXD
SSBP3 MIB2 ANO8 PTOV1 TMEM178A UBALD1 EYA1 ARHGAP33 PLPPR3 PIANP CNTFR HOXD3 ECEL1 HOXA2 PLEKHG4B MMP23B SHISA8 BCL7A B4GALNT4 HOXA4 RHPN1 FGF17 TSC2 EVL PTMS
CDH24 TRPM5 C20orf96 IP6K2 NR2F2 BAHCC1 FBN3 SMO ATN1 SIX2 FAM193B ATAT1 HOXC9 SH2B1 UNK CCDC154 SPPL2B ATXN7L2 PCBP4 NR2F1 SCX EBF4 SMARCD3 AUTS2 TRABD2B
ST8SIA2 RTL5 GABBR1 SHC2 DTX3 NNAT ELFN1 CROCC COL13A1 HOXC8 SLC22A17 NOVA1 CDH20 TTC28 RP11-57G22.1 GPR173 SHD KLHL14 MEOX1 COL26A1 CPAMD8 MAP2K7 ZNF821 ARGLU1 AL513523.1
AL513523.2 PRR36 MAGED4B BMPER PCED1A MSI1 LUC7L ACIN1 GIGYF1 MATCAP1 COL9A1 HOXD11 DYRK1B RNF44 PACS2 HOXB2 ZNF362 HIP1R MDK SRF CCDC74B IFT140 DENND6B LRCH4 SPSB3
GAL3ST3 ZNF827 CACNA1H COL2A1 SNRNP70 YJU2B SAMD11 BRSK1 SYNGAP1 HOXB9 ELAVL4 ROR2 SSBP4 CDK10 CLASRP AGER PLA2G4B C1QTNF4 ZNF467 RRP7BP FBRSL1 LYPD1 CHRNA7 MAPK8IP1 RP11-213G2.5
FIZ1 ATG4B SLIT1 MBD6 LUC7L3 RP11-40A7.2 SOBP KCNN1 CITED1 ITGA8 SF1 CTXN1 MXD4 WASH2P SEPTIN6 RP11-1212A22.4 RP11-231C14.4 GRIK5 B4GALNT3 DLG4 RAB11B ULK1 SPSB4 DMPK EFS
ZBTB46 OR51A3P MEIS2 PCDH15 MEX3A MAMSTR SOX12 PATZ1 ADGRL1 WT1 PRRT2 GTF2IRD1 JUND FOXC2 OR51A7 H1-10 ZSCAN18 H2BW2 PCDHGC3 KB-1269D1.8 ZNF423 FAM171A2 RSPO1 PHF1 DMRT3
CASP9 BGLAP ZNF618 RP11-129O7.2 ITM2C ABCA2 UNC5C RP11-834C11.12 KCNH2 EHMT2 MYO15B KNDC1 OR52R1 PRSS50 C2CD4C RERE INTS15 SLC29A2 IZUMO4 ZNF580 IKZF4 CHKB STOX2 CCT8L1P RP11-524C21.1
SOCS5P2 PICK1 UNC5B CXXC5 WASHC1 PRPF40B DDAH2 TEAD2 RP11-407N8.4 DNMT3A SLC25A29 TRIL APBB3 LENG8 LMX1B SCNN1D SBK1 CACNB3 FTH1P6 BCAM HOXA10 NUP58P1 MMP23A ZNF385C NPAS4
IRX1 TMEM100 TNFRSF25 LPAR2 NSUN5P2 FO538757.1 SRRT IL11RA GGA1 GTF2IP1 MLLT1 NCAM1 ADAMTS13 RTF1 RP11-261B23.2 RFX1 UPF3A EMID1 PLEKHG2 NPIPB11 COL11A2 LRRC4B ETV4 HDAC5 USF2
BICRA RBM25 RP13-395E19.4 WDR6 C1QTNF3 CDK11B AHDC1 MED25 TBKBP1 CYTH2 NPIPP1 KDM2B GNB3 ZNF444 SEMA6C CACNB1 OR6V1 ZFTRAF1 CCDC88C SMARCA4 PALM CTC-563A5.4 CTD-3018O17.5 CES5AP1 TAF1C
